Organism: Homo sapiens
Source: Rat Genome Database disease ontology annotations
Evidence codes: IAGP association of genotype and phenotype

Genes annotated directly (1):
- H3-3A (H3.3 histone A): IAGP from ClinVar; IAGP from OMIM; IAGP from ClinVar PMID:25741868; 1 more

Disease: Bryant-Li-Bhoj neurodevelopmental syndrome 1
A Bryant-Li-Bhoj neurodevelopmental syndrome that is characterized predominantly by moderate to severe global developmental delay with impaired intellectual development, poor or absent speech, and delayed motor milestones and that has material basis in heterozygous mutation in the H3F3A gene on chromosome 1q42.
Identifier: DOID:0051011
Synonyms: BRYLIB1
Parent terms: is a Bryant-Li-Bhoj neurodevelopmental syndrome
